Organism: Homo sapiens
Source: ChEA3 tissue library, retina
Content: genes co-expressed with the factor in samples of this tissue

Co-expressed genes (300):
ZNF181, ZNF763, USP51, ZNF772, ZNF132, ZNF671, ZNF432, ZNF134, ZNF304, PCMTD2, MTMR3, ZNF844, ZNF614, ZNF350, ZNF136, ZNF211, ZNF274, ZNF606, SMIM10L2A, ZNF329, TMX4, ZNF582, RBM11, ZNF230, DYRK1A,
ZNF616, CTD-2245F17.3, AKTIP, ZNF577, PNMA8A, ZNF253, ZNF737, PJA2, ZNF420, RAB39B, ZNF540, ZNF649, GPRASP2, ZNF536, RABEP1, ZNF841, AMZ2P1, ZNF302, ZNF880, TMEM167B, ZNF461, VN1R1, RNF150, ZNF433, ZNF790,
ZNF776, LSM14A, LAMTOR3, TTC3P1, TCP10L, ATOSA, ZNF30, ZNF569, PREPL, ZNF415, ZNF227, NRIP1, ZNF555, ZNF404, UQCRC2, GPRASP3, ZNF254, ZNF534, HPS4, ZNF491, ZNF416, MAGEE1, ZFP3, FOXO3, NAP1L3,
BEX4, GET1, GPRASP1, TMLHE, ZNF14, ABCG1, NDFIP1, PER3, SERINC1, SLC40A1, CIRBP, ZNF204P, ST13, PEX11A, ZNF24, ZNF780B, SLC23A2, TSPAN3, BMI1, PTPRA, RBM18, BBS4, FAM161A, KDM6A, ZNF222,
PRKACB, AP3S2, RSPH14, SARAF, ZNF627, CLCN3, TAF9B, ZNF816, ELMO2, PPM1B, ZNF586, ZNF175, TTC3, MMUT, ZNF417, ARMCX5, LRRC37BP1, KIZ, MROH8, PABPC5, GPM6B, RP11-54D18.2, BEX2, ZIK1, SEC62,
EBAG9, CLCN4, ZNF418, FMR1, ZNF836, KAT14, ANKRD46, LRRC37A16P, KLHL15, ZNF41, RCHY1, FAM8A1, DGCR6, DRC3, RRAGD, ZNF709, ZNF287, AFF2, BRWD1, AC074141.3, HSDL1, RBMXL1, AC025335.1, ZNF791, EPB41L5,
TTLL1, ZNF112, NDUFA5, CXorf58, SECISBP2L, MAGEH1, ZNF260, MTSS1, RP13-33H18.1, KAT2B, ZNF700, AC074141.1, LIN7A, COX11, PCYT1B, RAB18, RHOT1, SEC24B, APPBP2, ZNF271P, RAB30, CHD6, TMEM50B, NAP1L2, TERF2IP,
ADPRM, ZNF875, RP11-255H23.2, VEZF1, EXD2, LMBRD1, AC006116.22, ZFP1, TENM1, UBL3, GOLGA7, MTFR1L, FBXL5, KIF21A, SETDB2, CAB39L, ATRX, C22orf39, MATCAP2, ZBTB33, ZSCAN18, ZNF160, ATXN7L3B, IFT88, SYNJ1,
TEF, IFT46, PCARE, UFSP2, TTBK2, RNF111, FRMD4B, RNF20, FBXO3, SIAH1, SHROOM2, STAG2, VN1R108P, ATPAF1, CHIC1, ZNF180, KAT8, RP5-981L23.2, PRNP, NLK, FAM219B, SS18L1, PGRMC1, EGFL6, TSPAN31,
LRRC37B, GZF1, BRWD3, MORC3, RYR1, EZH1, SLC9A6, PITPNC1, CADM2, NEXMIF, MTMR10, CECR2, WASF3, LONRF2, GPCPD1, NAPSB, MTNAP1, CCSAP, CELF6, TPD52, NDRG2, WNK3, HMGN1, CRKL, NLGN4X,
COQ7, PNPLA8, COA5, NUDT12, SYT9, ZFP14, ZNF507, SLC46A3, BBS2, GOSR1, ZNF337, RHPN2, BTRC, CBLL1, AXIN2, FUNDC2, DYNC2LI1, PRPSAP2, ARNT, PAIP2, CRX, SAXO6, TARS3, CREBRF, PHYH,
CDS2, CYB5D1, ITSN1, GTPBP1, RORA, OCIAD1, DLG3, VN1R107P, TRIB2, NR1D2, ZNF747, HOOK1, ZNF570, RNMT, MAP2K4, CADM1, UBQLN2, PAK5, PAFAH2, ZNF502, ATRN, SATB1, CASC3, SPIN3, GDF11

Transcription factor: ZNF615 (zinc finger protein 615)
